GO term: calcium import into the mitochondrion
Species: Bos taurus
Database: Gene Ontology annotations
Description: A process in which a calcium ion (Ca2+) is transported from the cytosol into the mitochondrial matrix.
Identifier: GO:0036444
Synonyms: calcium ion transmembrane import into mitochondrion; mitochondrial calcium uptake
Parent terms: is a mitochondrial calcium ion transmembrane transport
Aspect: biological process
Evidence codes: IBA biological aspect of ancestor; IEA electronic annotation; ISS sequence or structural similarity

Genes annotated directly (6):
- SMDT1 (single-pass membrane protein with aspartate rich tail 1): involved in, IEA; ISS; IBA
- MICU3 (mitochondrial calcium uptake family member 3): involved in, IBA; IEA
- MCUR1 (mitochondrial calcium uniporter regulator 1): involved in, IEA
- MCU (mitochondrial calcium uniporter): involved in, IEA
- MAIP1 (matrix AAA peptidase interacting protein 1): involved in, ISS; IEA
- MICU1 (mitochondrial calcium uptake 1): involved in, ISS; IBA; IEA

Genes annotated directly: involved in, ISS (4):
AFG3L2, HSPA9, ITPR1, VDAC1
